Organism: Saccharomyces cerevisiae S288C
Source: Gene Ontology annotations
Aspect: biological process
Evidence codes: IBA biological aspect of ancestor

Genes annotated directly (1):
- PNC1 (nicotinamidase): involved in, IBA

GO term: nicotinamide metabolic process
The chemical reactions and pathways involving nicotinamide, pyridine-3-carboxamide, the amide of nicotinic acid. It is a member of the B complex of vitamins and occurs widely in living organisms.
Identifier: GO:0006769
Synonyms: nicotinamide metabolism
Parent terms: is a alkaloid metabolic process; is a pyridine-containing compound metabolic process
